C2orf82
Homo sapiens, miEAA, miRTarBase mature

microRNAs (19):
- hsa-miR-4695-5p
- hsa-miR-4434
- hsa-miR-3195
- hsa-miR-5703
- hsa-miR-4673
- hsa-miR-4514
- hsa-miR-1910-3p
- hsa-miR-4516
- hsa-miR-6746-5p
- hsa-miR-4645-5p
- hsa-miR-3154
- hsa-miR-6847-5p
- hsa-miR-6878-5p
- hsa-miR-4692
- hsa-miR-4467
- hsa-miR-6770-5p
- hsa-miR-3179
- hsa-miR-2467-3p
- hsa-miR-6511a-5p
